Organism: Homo sapiens
Source: Harmonizome dataset GO Cellular Component Annotations 2025
Set type: cellular component
Association: gene-cellular component associations from curated gene annotations
Measurement: association by literature curation

Genes (164):
ADAM10, ADAM8, ADGRE3, AIFM2, ALDOC, ANO6, AP2A2, ARL8A, ARMC8, ASAH1, ATAD3B, ATP11A, ATP6AP2, ATP6V0A1, ATP6V0C, ATP8B4, B2M, CANT1, CD177, CD300A, CD33, CD47, CD53, CD55, CD58,
CD59, CD93, CDA, CEACAM1, CEACAM8, CFP, CHAMP1, CHIT1, CHRNB4, CLEC12A, CLEC4C, CLEC4D, CLEC5A, CNN2, COPB1, CR1, CRISP3, CST3, CSTB, CTSD, CTSH, CTSS, CXCL1, CYBA, CYBB,
CYFIP1, CYSTM1, DBNL, DIAPH1, DLC1, DOK3, DSG1, DSPP, DYNC1LI1, DYNLL1, ENPP4, FCAR, FCER1G, FLG2, FOLR3, FPR1, FPR2, FRMPD3, FTH1, GAA, GGH, GOLGA7, GPR84, GSDMD, HBB,
HGSNAT, IDH1, ILF2, ITGAM, ITGAX, ITGB2, KCNAB2, LAIR1, LAMP1, LAMP2, LAMTOR1, LAMTOR2, LAMTOR3, LGALS3, LILRA3, LILRB2, LOC112694756, LRG1, LTA4H, LTF, LYZ, MCEMP1, MGAM, MMP8, MMP9,
NBEAL2, NCKAP1L, NFASC, NIT2, NRAS, OLFM4, OLR1, ORM1, OSCAR, PGLYRP1, PGM1, PKP1, PLAU, PPBP, PRCP, PRKCSH, PRSS3, PTAFR, PTPN6, PTPRB, PTPRN2, PTX3, QPCT, QSOX1, RAB14,
RAP2B, RAP2C, RCAN1, RHOA, RNASE1, SERPINB10, SERPINB12, SERPINB6, SIGLEC14, SIGLEC5, SIRPA, SLC11A1, SLC2A3, SNAP23, SNAP25, SPTAN1, STBD1, STOM, STX7, STXBP2, STXBP3, SVIP, TARM1, TBC1D10C, TCIRG1,
TCN1, TIMP2, TMC6, TMEM179B, TMEM63A, TMT1A, TNFAIP6, TRPM2, TSPAN14, UBR4, VAMP1, VAMP8, VPS35L, YPEL5

Gene list: tertiary granule
A secretory granule that contains cathepsin and gelatinase and is readily exocytosed upon cell activation; found primarily in mature neutrophil cells. (Gene Ontology, GO_0070820)
Link: http://amigo.geneontology.org/amigo/term/GO:0070820
